19351399
Mus musculus, miEAA, miRBase Pubmed precursor

microRNAs (4):
mmu-mir-2183, mmu-mir-2139, mmu-mir-2137, mmu-mir-2136
